Organism: Homo sapiens
Source: ChEA3, Enrichr query co-occurrence library
Content: the 300 genes that most often appear with the factor in gene lists submitted for enrichment analysis

Co-occurring genes (297):
DLEC1, PXDN, HHAT, PDZRN3, IGFBP5, MEIS2, SLIT1, LPAR1, SERPINB8, EGR1, BHLHE40, NCAM1, DPYSL2, CXCL12, LRIG1, COL5A1, MEF2C, GAS7, CADM1, PTP4A3, DDR2, ZBTB16, ANK1, AFF3, ZEB2,
COL1A1, PDGFRA, SOX5, NR2F2, DCLK1, LIMCH1, CACNA1A, PTPRD, PCDH7, NFIA, NELL2, SULF1, CDH13, NFIX, SORCS2, NFIB, EPHA4, SFRP1, NAV2, SEMA6A, NTM, RORA, FGFR1, NTRK2, NR2F1,
TGFB2, BNC2, FGFR2, SLIT2, MAFB, EDNRB, SMIM29, PLXNA2, CXCL10, TIMP3, IGFBP3, FBN1, CDH11, FOS, KCNMA1, KIF26B, TINAGL1, MAN1C1, FLRT2, VCAN, THBS1, MN1, TSHZ3, CCN2, CELF2,
PCDHGA5, EFNB2, ETS1, EBF1, PLPPR3, RGMA, MEIS1, NCALD, MRTFA, ADAMTS2, TENM4, GPC6, TNS1, NCOA3, SOX9, MAF, KALRN, PIK3R1, CCN1, PLPP3, SORBS2, PBX1, ID4, EBF3, SEMA5A,
CHD6, PCDH9, RUNX1T1, AUTS2, ANK2, LDB2, CORO2B, PTN, MATN2, RUNX1, PKN1, KIAA1217, RARB, TGFBR3, ENPP2, EFNA5, PDGFRB, COL1A2, ADAM12, PTPRM, GHR, RBFOX1, CYP1B1, IGF1, TCF7L2,
PMEPA1, PRKG1, CADPS2, SYNE1, COL3A1, TSPAN18, DKK3, LOXL2, CCND2, ELMO1, EGR2, HOOK1, CGNL1, ROBO1, RBMS3, DTNA, SULF2, SDK1, SYNPO, JUN, NUAK1, PXMP2, ESRRG, FXYD6, GLI2,
PRDM16, COL4A2, PRICKLE1, SMAD3, PDE10A, ACTA2, SEMA6D, DUSP6, NTRK3, SYNM, PALLD, GAS1, ADGRL2, STXBP6, ADCY2, EGFR, POSTN, AKAP12, MRC2, ID2, NGFR, ANK3, THBS2, TNS3, CCDC80,
SETBP1, BACH2, COLEC12, PRRX1, SOX11, CAMK2N1, NTN1, MFAP4, ADAMTS1, FN1, LEF1, ARNT2, LPL, TGFB3, PDE4D, TPM1, FRMD4A, AURKB, CDH6, LHFPL6, GSN, ROBO2, COL12A1, CACNA1C, TNC,
ADGRL3, TBX2, TRIB2, EPAS1, GRB10, EBF2, ITGA11, OSER1, DUSP12, PRSS23, NRP1, DCN, EPHA3, GFRA1, FZD9, CNTNAP2, SOX6, COL4A1, PHACTR1, PCDHB16, SOBP, SAMD4A, COL14A1, CDH4, KLHL29,
NRXN3, FBLN5, OLFM1, TMTC1, DACT1, LSAMP, SERPINE2, KLF4, PRICKLE2, CALD1, EGR3, NCOR2, PPARGC1A, MPP2, COBL, SDK2, ZFHX3, CDON, MAPT, HMCN1, PDE4B, THRB, DPYSL3, PLXDC2, FOSL2,
NR4A2, SEMA3C, STOX2, WNT5A, RHOJ, PDE2A, GATD3, PRUNE2, GFPT2, NRXN1, OPCML, IGFBP4, PLCB1, SHISA2, FAT4, FBLN1, LTBP1, SPON1, EPHB1, SPARC, TGFBI, HOOK2, NPPC, MEST, SPOCK1,
MYLK, PROX1, PARM1, MLF2, KIRREL3, ITGA9, SDC2, RELN, GFRA2, GLIS3, SH3PXD2A, CDH19, CACNA2D1, PLXND1, NRCAM, PTPRG, MCC, NR4A1, DPP6, ATP1A2, CYP26B1, C1QTNF1

Transcription factor: PKNOX2 (PBX/knotted 1 homeobox 2)
